Apoptosis suppressors, FerrDb: gene and evidence
Organism: Homo sapiens

MDM4: GOBP: negative regulation of apoptotic process [MDM4 inhibits Apoptosis; go]
TBX3: GOBP: negative regulation of apoptotic process [TBX3 inhibits Apoptosis; go]
NPC1: GOBP: negative regulation of apoptotic process [NPC1 inhibits Apoptosis; go]
SRC: GOBP: negative regulation of apoptotic process [SRC inhibits Apoptosis; go]
FAIM: GOBP: negative regulation of apoptotic process [FAIM inhibits Apoptosis; go]
TRIM32: GOBP: negative regulation of apoptotic process [TRIM32 inhibits Apoptosis; go]
SLC7A5: GOBP: negative regulation of apoptotic process [SLC7A5 inhibits Apoptosis; go]
SLC9A1: GOBP: negative regulation of apoptotic process [SLC9A1 inhibits Apoptosis; go]
ATAD5: GOBP: negative regulation of apoptotic process [ATAD5 inhibits Apoptosis; go]
IL13: GOBP: negative regulation of apoptotic process [IL13 inhibits Apoptosis; go]
NIBAN2: GOBP: negative regulation of apoptotic process [NIBAN2 inhibits Apoptosis; go]
PAK5: GOBP: negative regulation of apoptotic process [PAK5 inhibits Apoptosis; go]
SPHK1: GOBP: negative regulation of apoptotic process [SPHK1 inhibits Apoptosis; go]
HCLS1: GOBP: negative regulation of apoptotic process [HCLS1 inhibits Apoptosis; go]
SIN3A: GOBP: negative regulation of apoptotic process [SIN3A inhibits Apoptosis; go]
BIRC5: GOBP: negative regulation of apoptotic process [BIRC5 inhibits Apoptosis; go]
HMOX1: GOBP: negative regulation of apoptotic process [HMOX1 inhibits Apoptosis; go]
HDAC3: GOBP: negative regulation of apoptotic process [HDAC3 inhibits Apoptosis; go]
AURKA: GOBP: negative regulation of apoptotic process [AURKA inhibits Apoptosis; go]
MLST8: GOBP: negative regulation of apoptotic process [MLST8 inhibits Apoptosis; go]
AATF: GOBP: negative regulation of apoptotic process [AATF inhibits Apoptosis; go]
EN2: GOBP: negative regulation of apoptotic process [EN2 inhibits Apoptosis; go]
PPP1R10: GOBP: negative regulation of apoptotic process [PPP1R10 inhibits Apoptosis; go]
GRIK2: GOBP: negative regulation of apoptotic process [GRIK2 inhibits Apoptosis; go]
ATAD3A: GOBP: negative regulation of apoptotic process [ATAD3A inhibits Apoptosis; go]
